# Extracellular ferritin complex

Organism: Homo sapiens
Source: Enrichr library Jensen COMPARTMENTS
Set type: proteins located in a subcellular compartment
Resource: http://compartments.jensenlab.org/

Genes (123):
- GDF15 (growth differentiation factor 15)
- GPX3 (glutathione peroxidase 3)
- A2M (alpha-2-macroglobulin)
- LEP (leptin)
- TGM2 (transglutaminase 2)
- RARS1 (arginyl-tRNA synthetase 1)
- TET2 (tet methylcytosine dioxygenase 2)
- HPX (hemopexin)
- HFE (homeostatic iron regulator)
- TFR2 (transferrin receptor 2)
- IFIH1 (interferon induced with helicase C domain 1)
- CYBRD1 (cytochrome b reductase 1)
- TRH (thyrotropin releasing hormone)
- BMP6 (bone morphogenetic protein 6)
- CYP4V2 (cytochrome P450 family 4 subfamily V member 2)
- MDFIC (MyoD family inhibitor domain containing)
- GGT1 (gamma-glutamyltransferase 1)
- F3 (coagulation factor III, tissue factor)
- IREB2 (iron responsive element binding protein 2)
- LEMD1 (LEM domain containing 1)
- FECH (ferrochelatase)
- IL2 (interleukin 2)
- CP (ceruloplasmin)
- MUC1 (mucin 1, cell surface associated)
- HDGFL1 (HDGF like 1)
- SEC23B (SEC23 homolog B, COPII component)
- GNPAT (glyceronephosphate O-acyltransferase)
- ACO1 (aconitase 1)
- CD163 (CD163 molecule)
- ADIPOQ (adiponectin, C1Q and collagen domain containing)
- GAB3 (GRB2 associated binding protein 3)
- IGF1 (insulin like growth factor 1)
- NAAA (N-acylethanolamine acid amidase)
- IL18 (interleukin 18)
- CD79A (CD79a molecule)
- FTL (ferritin light chain)
- EPOR (erythropoietin receptor)
- SERPINA3 (serpin family A member 3)
- SLC11A2 (solute carrier family 11 member 2)
- UNC13D (unc-13 homolog D)
- FHL2 (four and a half LIM domains 2)
- HBB (hemoglobin subunit beta)
- SCN2A (sodium voltage-gated channel alpha subunit 2)
- ATRN (attractin)
- SLC43A2 (solute carrier family 43 member 2)
- SCARA5 (scavenger receptor class A member 5)
- CASR (calcium sensing receptor)
- COG2 (component of oligomeric golgi complex 2)
- TF (transferrin)
- GPX5 (glutathione peroxidase 5)
- FGF23 (fibroblast growth factor 23)
- P3H2 (prolyl 3-hydroxylase 2)
- IL1B (interleukin 1 beta)
- PTH (parathyroid hormone)
- HBA1 (hemoglobin subunit alpha 1)
- TNF (tumor necrosis factor)
- OGA (O-GlcNAcase)
- EPGN (epithelial mitogen)
- GGT2P (gamma-glutamyltransferase 2, pseudogene)
- FTH1 (ferritin heavy chain 1)
- HBE1 (hemoglobin subunit epsilon 1)
- MYCN (MYCN proto-oncogene, bHLH transcription factor)
- IL1RN (interleukin 1 receptor antagonist)
- IL10 (interleukin 10)
- DNASE1L3 (deoxyribonuclease 1L3)
- SECISBP2L (SECIS binding protein 2 like)
- IFNG (interferon gamma)
- SLC40A1 (solute carrier family 40 member 1)
- CD8A (CD8 subunit alpha)
- AFP (alpha fetoprotein)
- CYGB (cytoglobin)
- UBE2D1 (ubiquitin conjugating enzyme E2 D1)
- THBD (thrombomodulin)
- ALAS2 (5'-aminolevulinate synthase 2)
- TNFRSF1B (TNF receptor superfamily member 1B)
- BGLAP (bone gamma-carboxyglutamate protein)
- HP (haptoglobin)
- CD40LG (CD40 ligand)
- B2M (beta-2-microglobulin)
- TXN (thioredoxin)
- SERPINA1 (serpin family A member 1)
- HBZ (hemoglobin subunit zeta)
- MYG1 (MYG1 exonuclease)
- LLGL1 (LLGL scribble cell polarity complex component 1)
- FARSA (phenylalanyl-tRNA synthetase subunit alpha)
- TMPRSS6 (transmembrane serine protease 6)
- SHBG (sex hormone binding globulin)
- ALB (albumin)
- SAA1 (serum amyloid A1)
- TTR (transthyretin)
- ACE (angiotensin I converting enzyme)
- F2 (coagulation factor II, thrombin)
- BTBD9 (BTB domain containing 9)
- IL6 (interleukin 6)
- HBD (hemoglobin subunit delta)
- IFNA2 (interferon alpha 2)
- CD4 (CD4 molecule)
- GPX6 (glutathione peroxidase 6)
- EPO (erythropoietin)
- NDUFA6 (NADH:ubiquinone oxidoreductase subunit A6)
- IFNA1 (interferon alpha 1)
- SLC46A1 (solute carrier family 46 member 1)
- RET (ret proto-oncogene)
- TXNL4B (thioredoxin like 4B)
- HRC (histidine rich calcium binding protein)
- CRYAA (crystallin alpha A)
- KTI12 (KTI12 chromatin associated homolog)
- CEACAM5 (CEA cell adhesion molecule 5)
- HMOX1 (heme oxygenase 1)
- ACP5 (acid phosphatase 5, tartrate resistant)
- WHR1 (winged helix repair factor 1)
- DMXL1 (Dmx like 1)
- INS (insulin)
- CRP (C-reactive protein)
- MME (membrane metalloendopeptidase)
- HJV (hemojuvelin BMP co-receptor)
- HEPH (hephaestin)
- TFRC (transferrin receptor)
- ENPP3 (ectonucleotide pyrophosphatase/phosphodiesterase 3)
- DLL1 (delta like canonical Notch ligand 1)
- CDAN1 (codanin 1)
- NCAM1 (neural cell adhesion molecule 1)
- HAMP (hepcidin antimicrobial peptide)
